# response to exogenous dsRNA (GO:0043330)

Organism: Homo sapiens
Source: miEAA, GO Annotations indirect mature

microRNAs (115):
- hsa-miR-145-5p
- hsa-miR-6808-5p
- hsa-miR-335-5p
- hsa-miR-6799-5p
- hsa-miR-8068
- hsa-miR-5787
- hsa-miR-6502-3p
- hsa-miR-1233-5p
- hsa-miR-6788-5p
- hsa-miR-32-5p
- hsa-miR-4284
- hsa-miR-10b-5p
- hsa-miR-4486
- hsa-miR-3178
- hsa-miR-758-3p
- hsa-miR-4635
- hsa-miR-6893-5p
- hsa-miR-221-3p
- hsa-miR-6505-5p
- hsa-miR-1306-5p
- hsa-miR-513c-3p
- hsa-miR-1260b
- hsa-miR-30c-2-3p
- hsa-miR-6780a-5p
- hsa-miR-215-5p
- hsa-miR-4698
- hsa-miR-548c-3p
- hsa-miR-940
- hsa-miR-122-5p
- hsa-miR-124-3p
- hsa-miR-3919
- hsa-miR-3934-5p
- hsa-miR-412-3p
- hsa-miR-30b-5p
- hsa-miR-4508
- hsa-miR-92b-3p
- hsa-miR-4772-3p
- hsa-miR-513a-3p
- hsa-miR-4514
- hsa-miR-3937
- hsa-miR-4786-5p
- hsa-miR-6785-5p
- hsa-miR-7106-5p
- hsa-miR-4709-5p
- hsa-miR-216b-3p
- hsa-miR-191-3p
- hsa-miR-503-3p
- hsa-miR-26a-5p
- hsa-miR-4756-3p
- hsa-miR-3689b-3p
- hsa-miR-21-5p
- hsa-miR-3606-3p
- hsa-miR-484
- hsa-miR-1539
- hsa-miR-6883-5p
- hsa-miR-92a-3p
- hsa-miR-30a-5p
- hsa-miR-4645-5p
- hsa-miR-365a-3p
- hsa-miR-6126
- hsa-miR-193b-3p
- hsa-miR-155-3p
- hsa-miR-30d-5p
- hsa-miR-383-3p
- hsa-miR-365b-3p
- hsa-let-7b-5p
- hsa-miR-3662
- hsa-miR-30b-3p
- hsa-miR-4493
- hsa-miR-450a-1-3p
- hsa-miR-4673
- hsa-miR-3913-5p
- hsa-miR-7-5p
- hsa-miR-603
- hsa-miR-363-3p
- hsa-miR-6513-5p
- hsa-miR-6779-5p
- hsa-miR-3689c
- hsa-miR-367-3p
- hsa-miR-4692
- hsa-miR-764
- hsa-miR-4728-5p
- hsa-miR-6080
- hsa-miR-887-5p
- hsa-miR-605-3p
- hsa-miR-4282
- hsa-miR-4311
- hsa-miR-4755-3p
- hsa-miR-3163
- hsa-miR-149-3p
- hsa-miR-548e-5p
- hsa-miR-2115-3p
- hsa-miR-30c-1-3p
- hsa-miR-6844
- hsa-miR-30c-5p
- hsa-miR-4505
- hsa-miR-192-5p
- hsa-miR-5585-3p
- hsa-miR-16-5p
- hsa-miR-30e-5p
- hsa-miR-25-3p
- hsa-miR-137-3p
- hsa-miR-155-5p
- hsa-miR-8063
- hsa-miR-218-5p
- hsa-miR-1273h-5p
- hsa-miR-3689a-3p
- hsa-miR-607
- hsa-miR-125a-3p
- hsa-miR-24-3p
- hsa-miR-7977
- hsa-miR-26b-5p
- hsa-miR-34a-5p
- hsa-miR-10a-5p
- hsa-miR-3122
